# Club cell (Clara cell), Bronchiole

Organism: Homo sapiens
Source: CellMarker 2.0
Tissue: Bronchiole
Condition: normal

Marker genes (1):
- SCGB1A1 (secretoglobin family 1A member 1): experiment (PMID 34497273)

Cell Ontology: CL:0000158
Papers: Smoking shifts human small airway epithelium club cells toward a lesser differentiated population. NPJ genomic medicine 2021 (PMID 34497273)
